# secretory IgA immunoglobulin complex

Organism: Canis lupus familiaris
Source: Gene Ontology annotations
Aspect: cellular component
Evidence codes: IEA electronic annotation

A polymeric IgA immunoglobulin complex that is complexed with one chain of secretory component (SC). Polymeric IgA is present in mucosal areas, having been transported via a transcytosis mechanism in mucosal epithelial cells relying on the polymeric Ig receptor, a portion of which then remains bound to the polymeric IgA as secretory component.

Genes annotated directly (2):
- PIGR (polymeric immunoglobulin receptor): part of, IEA
- JCHAIN (joining chain of multimeric IgA and IgM): part of, IEA

Identifier: GO:0071751
Synonyms: secretory IgA antibody; sIgA antibody
Parent terms: is a polymeric IgA immunoglobulin complex
Child terms with annotated genes: secretory dimeric IgA immunoglobulin complex (1)
